GO term: galactose transmembrane transporter activity
Species: Canis lupus familiaris
Database: Gene Ontology annotations
Description: Enables the transfer of galactose from one side of a membrane to the other. D-galactose is widely distributed in combined form in plants, animals and microorganisms as a constituent of oligo- and polysaccharides; it also occurs in galactolipids and as its glucoside in lactose and melibiose.
Identifier: GO:0005354
Parent terms: is a hexose transmembrane transporter activity
Aspect: molecular function
Evidence codes: IEA electronic annotation; ISS sequence or structural similarity

Genes annotated directly (2):
- SLC2A2 (solute carrier family 2 member 2): enables, IEA
- SLC2A3 (solute carrier family 2 member 3): enables, ISS
